Organism: Candida dubliniensis CD36
Source: Gene Ontology annotations
Aspect: molecular function
Evidence codes: IEA electronic annotation

Genes annotated directly (1):
- CD36_51890: enables, IEA

GO term: protoheme IX farnesyltransferase activity
Catalysis of the reaction: protoheme IX + (2E,6E)-farnesyl diphosphate + H2O = heme O + diphosphate.
Identifier: GO:0008495
Synonyms: haem O synthase activity; heme A:farnesyltransferase activity; heme O synthase activity; protohaem IX farnesyltransferase activity
Parent terms: is a prenyltransferase activity
